Organism: Homo sapiens
Source: Rat Genome Database disease ontology annotations
Evidence codes: IAGP association of genotype and phenotype

Genes annotated directly (1):
- PDX1: IAGP from OMIM; IAGP from ClinVar PMID:12970316; IAGP from ClinVar PMID:21569088; 2 more

Disease: pancreatic agenesis 1
A pancreatic agenesis characterized by intrauterine growth retardation that has material basis in homozygous or compound heterozygous mutation in the PDX1 gene on chromosome 13q12.
Identifier: DOID:0061003
Synonyms: PAGEN1
Parent terms: is a autosomal recessive disease; is a pancreatic agenesis
